Eprp
Caenorhabditis elegans, Alliance of Genome Resources curated wild-type expression

embryonic cell

Identifier: WBbt:0006507
Parent terms: is a E lineage cell; is a embryonic cell

Genes expressed here (12):
- pha-4 (Defective pharyngeal development protein 4): (Nematoda Life Stage, in situ reporter) PMID:18587405; (Nematoda Life Stage, RNA in situ) PMID:8812130
- F22B7.9 (uncharacterized protein): (Nematoda Life Stage, in situ reporter) PMID:7581455
- srh-2 (G protein-coupled receptor;Serpentine Receptor, class H): (Nematoda Life Stage, immunohistochemistry) PMID:7781887
- med-1 (GATA-type domain-containing protein): (Nematoda Life Stage, in situ reporter) PMID:11463373
- rsks-1 (Ribosomal protein S6 kinase beta): (Nematoda Life Stage, in situ reporter) PMID:11997343
- pax-3 (Paired box protein 3 homolog): (Nematoda Life Stage, in situ reporter) PMID:21854766
- hlh-2 (Helix-loop-helix protein hlh-2): (Nematoda Life Stage, immunohistochemistry) PMID:9187144
- F53H8.3 (Major facilitator superfamily (MFS) profile domain-containing protein): (Nematoda Life Stage, in situ reporter) PMID:11997343
- nhr-79 (Nuclear hormone receptor family member nhr-79;Nuclear receptor domain-containing protein): (Nematoda Life Stage, in situ reporter) PMID:11997343
- unc-32 (V-type proton ATPase 116 kDa subunit a 1): (Nematoda Life Stage, in situ reporter) PMID:7581455
- elt-2 (Transcription factor elt-2): (Nematoda Life Stage, RNA in situ) PMID:9659934; (Nematoda Life Stage, in situ reporter) PMID:9659934; 1 more
- tlp-1 (Zinc finger protein tlp-1): (Nematoda Life Stage, in situ reporter) PMID:21854766
